Gene list: PMC5752532-oncotarget-08-109436-s004.xlsx-Cancer Vs Normal-up-Pathways In Cancer
Species: Homo sapiens
Database: Enrichr library Rummagene signatures
Study: PMC5752532
Set type: gene sets mined from supplementary tables of open-access papers
Resource: https://rummagene.com/

Labelled up (36):
- MMP9 (matrix metallopeptidase 9)
- DVL3 (dishevelled segment polarity protein 3)
- SLC2A1 (solute carrier family 2 member 1)
- MAP2K1 (mitogen-activated protein kinase kinase 1)
- PIAS2 (protein inhibitor of activated STAT 2)
- FZD5 (frizzled class receptor 5)
- COL4A1 (collagen type IV alpha 1 chain)
- TPR (translocated promoter region, nuclear basket protein)
- ITGA2 (integrin subunit alpha 2)
- EP300 (EP300 lysine acetyltransferase)
- EGLN1 (egl-9 family hypoxia inducible factor 1)
- BID (BH3 interacting domain death agonist)
- CDK2 (cyclin dependent kinase 2)
- E2F3 (E2F transcription factor 3)
- ITGB1 (integrin subunit beta 1)
- E2F1 (E2F transcription factor 1)
- SMAD2 (SMAD family member 2)
- EGLN3 (egl-9 family hypoxia inducible factor 3)
- STK4 (serine/threonine kinase 4)
- RAC2 (Rac family small GTPase 2)
- PIAS4 (protein inhibitor of activated STAT 4)
- CCNE1 (cyclin E1)
- LAMB3 (laminin subunit beta 3)
- PIK3CD (phosphatidylinositol-4,5-bisphosphate 3-kinase catalytic subunit delta)
- BIRC5 (baculoviral IAP repeat containing 5)
- CRKL (CRK like proto-oncogene, adaptor protein)
- TRAF4 (TNF receptor associated factor 4)
- DAPK1 (death associated protein kinase 1)
- CHUK (component of inhibitor of nuclear factor kappa B kinase complex)
- STAT5A (signal transducer and activator of transcription 5A)
- HDAC1 (histone deacetylase 1)
- MMP1 (matrix metallopeptidase 1)
- CDK4 (cyclin dependent kinase 4)
- ITGAV (integrin subunit alpha V)
- HDAC2 (histone deacetylase 2)
- FADD (Fas associated via death domain)
